Organism: Aspergillus nidulans FGSC A4
Source: Gene Ontology annotations
Aspect: molecular function
Evidence codes: IEA electronic annotation

Genes annotated directly (2):
- argB (ornithine carbamoyltransferase argB): enables, IEA
- pyrABCN: enables, IEA

Further genes annotated to more specific terms (2):
ANIA_06866 ANIA_03665

GO term: amino acid binding
Binding to an amino acid, organic acids containing one or more amino substituents.
Identifier: GO:0016597
Parent terms: is a binding
Child terms with annotated genes: arginine binding (1); L-tyrosine binding (1); tryptophan binding (1)
